GO term: tRNA-dihydrouridine17 synthase activity
Species: Schizosaccharomyces pombe
Database: Gene Ontology annotations
Description: Catalysis of the reaction: a 5,6-dihydrouracil17 in tRNA + NAD(P) = H+ + a uracil17 in tRNA + NAD(P)H.
Identifier: GO:0102263
Parent terms: is a tRNA dihydrouridine synthase activity
Aspect: molecular function
Evidence codes: EXP inferred from experiment; IEA electronic annotation; ISS sequence or structural similarity

Genes annotated directly (1):
- dus1 (tRNA dihydrouridine synthase Dus1): enables, EXP (part of tRNA dihydrouridine synthesis) PMID:34798057; ISS; IEA
